Phenotype: prolonged P wave
Species: Mus musculus
Database: Mouse Genome Informatics, Mammalian Phenotype annotations of single-gene genotypes
Description: increase in the length of time of the P wave electrical impulses, measured from the beginning to the end of the P wave
Identifier: MP:0004071
Synonyms: increased P wave width
Parent terms: is a abnormal P wave

Genes whose perturbation gives this phenotype (13):
- Dmd (dystrophin, muscular dystrophy): Dmd<mdx-5Cv>/Dmd<mdx-5Cv> PMID:16857961
- Fam13b (family with sequence similarity 13, member B): Fam13b<tm1a(EUCOMM)Wtsi>/Fam13b<tm1a(EUCOMM)Wtsi> PMID:38094680
- Gja1 (gap junction protein, alpha 1): Gja1<tm6.1(Gjb3)Kwi>/Gja1<tm6.1(Gjb3)Kwi> PMID:16449318; Gja1<M1Jrt>/Gja1<+> PMID:16155213
- Gja5 (gap junction protein, alpha 5): Gja5<tm1(Gja7)Hvr>/Gja5<tm1(Gja7)Hvr> PMID:14630724; Gja5<tm1Paul>/Gja5<tm1Paul> PMID:9501069; Gja5<tm1Kwi>/Gja5<tm1Kwi> PMID:9501070
- Hopx (HOP homeobox): Hopx<tm1.1Joe>/Hopx<tm1.1Joe> PMID:15790958
- Idua (iduronidase, alpha-L): Idua<tm1Efn>/Idua<tm1Efn> PMID:15979918
- Ighmbp2 (immunoglobulin mu DNA binding protein 2): Ighmbp2<nmd-2J>/Ighmbp2<nmd-2J> PMID:15069027
- Lmna (lamin A): Lmna<Gt(S7-1F1)Sor>/Lmna<Gt(S7-1F1)Sor> PMID:21818413
- Rbm20 (RNA binding motif protein 20): Rbm20<em1Hide>/Rbm20<em1Hide> PMID:33110103
- Scn5a (sodium channel, voltage-gated, type V, alpha): Scn5a<tm1Agrc>/Scn5a<+> PMID:11972032; Scn5a<tm1Agrc>/Scn5a<+> PMID:15809371; Scn5a<tm3(SCN5A*)Rdn>/Scn5a<tm3(SCN5A*)Rdn> PMID:21824921; 2 more
- Slc2a8 (solute carrier family 2, (facilitated glucose transporter), member 8): Slc2a8<tm1.1Thor>/Slc2a8<tm1.1Thor> PMID:16705176
- Tbx5 (T-box 5): Tbx5<tm1.1Jse>/Tbx5<+> PMID:11572777
- Xirp1 (xin actin-binding repeat containing 1): Xirp1<tm1Jl>/Xirp1<tm1Jl> PMID:17766470
